Set: Human rhinovirus A23 1C (VP3)
Species: Homo sapiens
Database: Enrichr library Virus-Host PPI P-HIPSTer 2020
Set type: human proteins that interact, or are predicted to interact, with a virus or viral protein
Resource: http://phipster.org/

Genes (25):
- BRCA1 (BRCA1 DNA repair associated)
- CD55 (CD55 molecule (Cromer blood group))
- CD8A (CD8 subunit alpha)
- CFH (complement factor H)
- CFHR1 (complement factor H related 1)
- CFHR2 (complement factor H related 2)
- CFHR4 (complement factor H related 4)
- CFHR5 (complement factor H related 5)
- CSMD1 (CUB and Sushi multiple domains 1)
- CSMD2 (CUB and Sushi multiple domains 2)
- CSNK2A1 (casein kinase 2 alpha 1)
- EP300 (EP300 lysine acetyltransferase)
- FBLN7 (fibulin 7)
- FN1 (fibronectin 1)
- GRB2 (growth factor receptor bound protein 2)
- HSPA5 (heat shock protein family A (Hsp70) member 5)
- ICAM1 (intercellular adhesion molecule 1)
- NPM1 (nucleophosmin 1)
- SELP (selectin P)
- SRC (SRC proto-oncogene, non-receptor tyrosine kinase)
- SRPX (sushi repeat containing protein X-linked)
- STAT3 (signal transducer and activator of transcription 3)
- SVEP1 (sushi, von Willebrand factor type A, EGF and pentraxin domain containing 1)
- VCAM1 (vascular cell adhesion molecule 1)
- VSTM2B (V-set and transmembrane domain containing 2B)
